GO term: protein transmembrane transport
Species: Drosophila melanogaster
Database: Gene Ontology annotations
Description: The process in which a protein is transported across a membrane.
Identifier: GO:0071806
Synonyms: protein membrane transport
Parent terms: is a protein transport; is a transmembrane transport
Child terms with annotated genes: intracellular protein transmembrane transport (54)
Aspect: biological process
Evidence codes: IEA electronic annotation

Genes annotated directly: involved in, IEA (4):
- CG31229 (uncharacterized protein)
- Bcs1 (Bcs1 chaperone)
- Sec61gamma (Sec61 gamma subunit)
- Hsc70-3 (Heat shock protein 70 cognate 3)

Further genes annotated to more specific terms (53):
- blp (black pearl)
- CG11779 (uncharacterized protein)
- CG12379 (uncharacterized protein)
- CG13426 (uncharacterized protein)
- CG1409 (uncharacterized protein)
- CG1724 (uncharacterized protein)
- CG32267 (uncharacterized protein)
- CG32727 (uncharacterized protein)
- CG34200 (uncharacterized protein)
- CG4520 (uncharacterized protein)
- CG6454 (uncharacterized protein)
- CG6878 (uncharacterized protein)
- CG7382 (uncharacterized protein)
- CG7394 (uncharacterized protein)
- CG8206 (uncharacterized protein)
- CG8531 (uncharacterized protein)
- CG8860 (uncharacterized protein)
- Hsc70-5 (Heat shock protein 70 cognate 5)
- mge (maggie)
- Pex1 (Peroxin 1)
- Pex10 (Peroxin 10)
- Pex12 (Peroxin 12)
- Pex13 (Peroxin 13)
- Pex14 (Peroxin 14)
- Pex2 (Peroxin 2)
- Pex5 (Peroxin 5)
- Pex6 (Peroxin 6)
- Pex7 (Peroxin 7)
- Roe1 (Roe1)
- Sec61alpha (Sec61 alpha subunit)
- Sec61beta (Sec61 beta subunit)
- Sec63 (Secretory 63)
- Sec71 (Secretory 71)
- Sil1 (Sil1 nucleotide exchange factor)
- Srp14 (Signal recognition particle 14)
- Srp54k (Signal recognition particle 54k)
- Tim17a1 (Tim17a1)
- Tim17a2 (Tim17a2)
- Tim17b (Translocase of the inner mitochondrial membrane 17b)
- Tim17b1 (Tim17b1)
- Tim17b2 (Translocase inner membrane 17)
- Tim23 (Translocase of inner mitochondrial membrane 23)
- Tom20 (Translocase of outer membrane 20)
- Tom40 (Translocase of outer membrane 40)
- Tom7 (Translocase of outer membrane 7)
- Tom70 (Translocase of outer membrane 70)
- tomboy20 (tomboy20)
- tomboy40 (tomboy40)
- TRAM (TRAM)
- Trp1 (Translocation protein 1)
- ttm2 (tiny tim 2)
- ttm3 (tiny tim 3)
- ttm50 (tiny tim 50)
